Set: DG(18:2n6/0:0/22:5n6)
Species: Homo sapiens
Database: Harmonizome dataset HMDB Metabolites of Enzymes
Link: http://www.hmdb.ca/metabolites/HMDB56289
Set type: metabolite
Association: protein-metabolite associations by manual literature curation
Measurement: association by literature curation

Genes (108):
AGK, AKAP13, ARAF, ARHGAP29, ARHGAP45, ARHGEF2, ARHGEF28, AWAT1, AWAT2, BRAF, CDC42BPA, CDC42BPB, CDC42BPG, CDIPT, CDS1, CDS2, CEL, CHPT1, CIT, DAGLA, DAGLB, DEF8, DGAT1, DGAT2, DGAT2L6,
DGKA, DGKB, DGKD, DGKE, DGKG, DGKH, DGKI, DGKK, DGKQ, GAL3ST1, GMIP, KSR1, KSR2, LIPC, LIPE, LIPF, LIPG, LPL, MOGAT1, MOGAT2, MOGAT3, MYO9B, PCYT1A, PGS1, PITPNM1,
PLCB1, PLCB2, PLCB3, PLCB4, PLCD1, PLCD3, PLCD4, PLCE1, PLCG1, PLCG2, PLCH1, PLCH2, PLCZ1, PLEKHM1, PLEKHM3, PLPP1, PLPP2, PLPP3, PNLIP, PNLIPRP1, PNLIPRP2, PNLIPRP3, PNPLA2, PNPLA3, PNPLA4,
PRKCA, PRKCB, PRKCD, PRKCE, PRKCG, PRKCH, PRKCI, PRKCQ, PRKCZ, PRKD1, PRKD2, PRKD3, RAF1, RAPGEF2, RASGRP1, RASGRP2, RASGRP4, RASSF1, ROCK1, ROCK2, SGMS1, SGMS2, SLC27A1, STAC3, TNS2,
TRPC3, TRPC6, TRPC7, UNC13A, UNC13B, UNC13C, VAV2, VAV3
